Phenotype: absent third pharyngeal arch
Species: Mus musculus
Database: Mouse Genome Informatics, Mammalian Phenotype annotations of single-gene genotypes
Description: absence of the structure of the third arch which contributes to the development of the hyoid bone, stylopharyngeus muscle, inferior parathyroid gland, and thymus
Identifier: MP:0010642
Synonyms: absent third branchial arch
Parent terms: is a absent pharyngeal arches; is a abnormal third pharyngeal arch morphology

Genes whose perturbation gives this phenotype (9):
- Aldh1a2 (aldehyde dehydrogenase family 1, subfamily A2): Aldh1a2<tm1Gdu>/Aldh1a2<tm1Gdu> PMID:11959834; Aldh1a2<tm1Dll>/Aldh1a2<tm1Ipc> PMID:12563036; Aldh1a2<grim>/Aldh1a2<grim> PMID:21305688
- Hif1a (hypoxia inducible factor 1, alpha subunit): Hif1a<tm1Pec>/Hif1a<tm1Pec> PMID:14659802
- Kdr (kinase insert domain protein receptor): Kdr<orv>/Kdr<orv> PMID:21305688
- Med12 (mediator complex subunit 12): Med12<tm1Hsch>/Y PMID:20630950
- pal: pal/pal PMID:21305688
- Prdm1 (PR domain containing 1, with ZNF domain): Prdm1<tm1.1Clme>/Prdm1<tm1.1Clme> PMID:15750184; Prdm1<tm1.1Clme>/Prdm1<tm2Rob> PMID:15750184
- Ptch1 (patched 1): Ptch1<wig>/Ptch1<wig> PMID:21305688
- Rdh10 (retinol dehydrogenase 10 (all-trans)): Rdh10<trex>/Rdh10<trex> PMID:22319578
- Tbx1 (T-box 1): Tbx1<tm1Pa>/Tbx1<tm1Pa> PMID:15652707
